Organism: Homo sapiens
Source: ChEA3 tissue library, circulatory
Content: genes co-expressed with the factor in samples of this tissue

Co-expressed genes (300):
KYNU, CD84, HELB, CLEC4E, DLEU1, NIBAN3, NCKAP1L, CCDC88B, RP11-153M7.3, AL136097.1, PARVG, ACSM2B, FYB1, BCL2, ADGRG2, SIGLEC10, IL16, RP11-386I23.1, KLRD1, GPR18, SPN, TMPRSS4, RP11-848G14.5, N4BP2L1, ADAM28,
ATXN3, NPAP1, DAPP1, CYB5R4, KCNB1, ANKRD36BP2, ZNF37BP, HOOK3, NPIPB4, IL10RA, KDM7A, FGD2, MYO1F, TSHZ2, GPR82, ADGRE2, ZBTB25, LY9, ARHGAP15, C5AR2, REL, FMN1, ITK, CSF3R, NAIP,
RP11-124L9.2, FCGR3A, SIDT1, FCRL1, HLA-DQA1, TCF7, SLC71A3P, NPL, GLB1L3, SLC35E3, RPS6KA5, GPR155, PNISR, OPRM1, SNX20, ZNF506, ARL17B, LHFPL5, RP11-484L7.2, PDE6A, DOCK8, AC073333.1, ZEB2, ACAP1, RP11-226E21.4,
AKR1B15, ASPA, CD226, TUT4, KLF8, NWD1, MARCHF1, GOLGA2P5, KRABD5, SMCHD1, SLC5A12, AC124914.3, SYK, CD38, RP11-231N9.1, ZNF439, PHC3, IKZF1, ACSBG1, SYNE2, CATSPER2, ALPK1, ATXN7, PARP11, DELEC1,
ZNF675, SLC30A2, RP11-497H16.7, TTC34, NIPBL, CCDC30, SRGAP3, RP11-308D16.2, ZPBP2, MAF, PARP15, OLA1P3, KCNMB1, N4BP2L2, PATL2, ADCY2, B4GALNT2, C12orf76, INO80D, CCL21, JAK3, INTS6, TLDC2, SERPINA10, HLA-L,
EYS, ABHD12B, PFN1P2, DDHD1, SLA, PRKCB, SLC27A5, VMP1, AL023806.1, AC092881.1, LINC02898, GPRIN3, CLEC7A, ALG13, ZNF440, TMC2, PRRG4, EPPIN, KCNJ13, IRAG2, LYST, CRLF3, KIAA2012, GADL1, USP15,
C4orf36, TIGD1, AL596220.1, RP11-1264N5.1, IKZF2, GCSAML, RP11-1023L17.1, PCDHA4, ATP6AP1L, ROCK1, GHR, GOLGA2P11, CTD-2311M21.2, UNC80, ANKRD20A19P, ZNF708, TEX9, ZNF562, TEX35, CCDC125, SPATA6L, SAG, CR1, MTRFR, GLUL,
MED28, RNF113B, GVINP1, C9orf72, KANSL1, SPDYE16, CDKL5, SLCO2B1, ZBTB37, ASB4, ATP5MC2P3, SCAF11, CTD-2554C21.2, RP11-437B10.1, LRRC37BP1, TRAPPC3L, TVP23C, KCTD9P1, NPIPB9, XKR4, POU5F2, CLLU1, CNOT6L, SCLT1, RP11-203I2.2,
BLOC1S6, CYSLTR1, IPCEF1, IYD, AC009060.1, ZNF891, MPEG1, SLFN12L, WFDC1, WHAMMP3, KCNE1, NKTR, ADGRF1, RPAP2, AGO3, ZC3H11D, SCIMP, MTATP6P11, GPR83, MPV17L, COA1, ZNF383, APOBR, RPL21P123, CSTPP1,
NPIPB5, STK4, SMG1, L2HGDH, PDSS1P1, RP11-646I6.3, TC2N, RP11-455G16.1, ACSM2A, CD163, KIR3DX1, ODF2L, CES3, SPIB, RGMA, IQGAP2, TMEM236, FAM241A, DMAC2L, VNN3P, REXO1L1P, PLXNC1, C4BPB, BMS1P1, N4BP2,
ZNF347, ZNF611, RP11-188C12.2, DMTF1, SHOC1, SPDYE1, CCNL2P1, PGBD2, AP3B2, ZNF101, ZNF774, MAK, GRK3, CCDC66, TPH2, SLC11A1, ERVW-1, ZNF90P1, COL28A1, RNF138P1, FAM221A, C15orf40, C2orf92, ZFP14, MCF2L2,
IGFL4, ZBTB44, KCNV1, RP11-307A17.2, ZNF233, CARINH, GALR1, CCDC200, GUSBP3, SPDYE10, SGK3, HNRNPA1P54, POC1B, LCP1, CFAP92, NXNL2, KMT2C, CPN2, CD3E, C1orf162, APOL4, KLKP1, BRWD1, VAV3, TRAJ40

Transcription factor: IKZF3 (IKAROS family zinc finger 3)
